# GLI3 (GLI family zinc finger 3)

Organism: Homo sapiens
Source: RegNetwork

Targets (65):
- WNT10B (Wnt family member 10B)
- BMP8A (bone morphogenetic protein 8a)
- WNT2B (Wnt family member 2B)
- PTCH1 (patched 1)
- WNT3A (Wnt family member 3A)
- WNT9A (Wnt family member 9A)
- CREBBP (CREB binding lysine acetyltransferase)
- VMP1 (vacuole membrane protein 1)
- WNT11 (Wnt family member 11)
- PRKACB (protein kinase cAMP-activated catalytic subunit beta)
- SMAD3 (SMAD family member 3)
- ZIC2 (Zic family zinc finger 2)
- CSNK1D (casein kinase 1 delta)
- WNT4 (Wnt family member 4)
- PVR (PVR cell adhesion molecule)
- SMAD2 (SMAD family member 2)
- GLI3 (GLI family zinc finger 3)
- CSNK1A1L (casein kinase 1 alpha 1 like)
- GLI1 (GLI family zinc finger 1)
- WNT5B (Wnt family member 5B)
- PTCH2 (patched 2)
- FOXA2 (forkhead box A2)
- WNT10A (Wnt family member 10A)
- CSNK1G1 (casein kinase 1 gamma 1)
- PRKACA (protein kinase cAMP-activated catalytic subunit alpha)
- SMAD4 (SMAD family member 4)
- ZIC1 (Zic family zinc finger 1)
- MTSS1 (MTSS I-BAR domain containing 1)
- GLI2 (GLI family zinc finger 2)
- CSNK1A1 (casein kinase 1 alpha 1)
- HLA-G (major histocompatibility complex, class I, G)
- BMP8B (bone morphogenetic protein 8b)
- STK36 (serine/threonine kinase 36)
- GSK3B (glycogen synthase kinase 3 beta)
- PRKX (protein kinase cAMP-dependent X-linked catalytic subunit)
- WNT7A (Wnt family member 7A)
- CSNK1G3 (casein kinase 1 gamma 3)
- PRKACG (protein kinase cAMP-activated catalytic subunit gamma)
- WNT9B (Wnt family member 9B)
- WNT16 (Wnt family member 16)
- WNT5A (Wnt family member 5A)
- BMP6 (bone morphogenetic protein 6)
- FBXW11 (F-box and WD repeat domain containing 11)
- WNT6 (Wnt family member 6)
- TWIST1 (twist family bHLH transcription factor 1)
- WNT8B (Wnt family member 8B)
- ZIC3 (Zic family zinc finger 3)
- WNT2 (Wnt family member 2)
- SKI (SKI proto-oncogene)
- BTRC (beta-transducin repeat containing E3 ubiquitin protein ligase)
- SHH (sonic hedgehog signaling molecule)
- CSNK1G2 (casein kinase 1 gamma 2)
- CSNK1E (casein kinase 1 epsilon)
- WNT1 (Wnt family member 1)
- WNT3 (Wnt family member 3)
- BMP7 (bone morphogenetic protein 7)
- HHIP (hedgehog interacting protein)
- WNT7B (Wnt family member 7B)
- BMP2 (bone morphogenetic protein 2)
- BMP4 (bone morphogenetic protein 4)
- SUFU (SUFU negative regulator of hedgehog signaling)
- SMO (smoothened, frizzled class receptor)
- WNT8A (Wnt family member 8A)
- SMAD1 (SMAD family member 1)
- BMP5 (bone morphogenetic protein 5)
